Organism: Homo sapiens
Source: Harmonizome dataset DISEASES Text-mining Gene-Disease Association Evidence Scores
Set type: disease
Association: gene-disease associations from automated text-mining of biomedical literature
Measurement: association by text-mining

Genes (33):
- PIK3C2A (phosphatidylinositol-4-phosphate 3-kinase catalytic subunit type 2 alpha)
- CYP2D6 (cytochrome P450 family 2 subfamily D member 6 (gene/pseudogene))
- CYP2D7 (cytochrome P450 family 2 subfamily D member 7 (gene/pseudogene))
- MB (myoglobin)
- DRD2 (dopamine receptor D2)
- HTR1A (5-hydroxytryptamine receptor 1A)
- NHLRC1 (NHL repeat containing E3 ubiquitin protein ligase 1)
- RYR1 (ryanodine receptor 1)
- EPRS1 (glutamyl-prolyl-tRNA synthetase 1)
- RYR3 (ryanodine receptor 3)
- PNKD (PNKD metallo-beta-lactamase domain containing)
- CHRM1 (cholinergic receptor muscarinic 1)
- MLC1 (modulator of VRAC current 1)
- AVP (arginine vasopressin)
- OMD (osteomodulin)
- HTN3 (histatin 3)
- CYP1A2 (cytochrome P450 family 1 subfamily A member 2)
- PIK3CG (phosphatidylinositol-4,5-bisphosphate 3-kinase catalytic subunit gamma)
- COMT (catechol-O-methyltransferase)
- GCH1 (GTP cyclohydrolase 1)
- DRD3 (dopamine receptor D3)
- THBD (thrombomodulin)
- GRIN2A (glutamate ionotropic receptor NMDA type subunit 2A)
- NDUFA5 (NADH:ubiquinone oxidoreductase subunit A5)
- SLC18A2 (solute carrier family 18 member A2)
- ID1 (inhibitor of DNA binding 1)
- GRIN2B (glutamate ionotropic receptor NMDA type subunit 2B)
- MAOA (monoamine oxidase A)
- PIDD1 (p53-induced death domain protein 1)
- BCHE (butyrylcholinesterase)
- PRL (prolactin)
- IDH2 (isocitrate dehydrogenase (NADP(+)) 2)
- MGP (matrix Gla protein)

Set: neuroleptic malignant syndrome
